Organism: Sus scrofa
Source: Gene Ontology annotations
Aspect: molecular function
Evidence codes: IEA electronic annotation

Genes annotated directly (2):
- AGK: enables, IEA
- DGKA: enables, IEA

GO term: acylglycerol kinase activity
Catalysis of the reaction: ATP + acylglycerol = ADP + acyl-sn-glycerol 3-phosphate.
Identifier: GO:0047620
Parent terms: is a kinase activity; is a phosphotransferase activity, alcohol group as acceptor
